Conventional dendritic cell(cDC), Kidney, Renal Cell Carcinoma
Mus musculus, CellMarker 2.0

Cell Ontology: CL:0000990
Papers: Progressive immune dysfunction with advancing disease stage in renal cell carcinoma. Cancer cell 2021 (PMID 33711273)
Tissue: Kidney
Condition: Renal Cell Carcinoma

Marker genes (2):
- Thbd (thrombomodulin): reported as CD141; experiment (PMID 33711273)
- Clec9a (C-type lectin domain family 9, member a): experiment (PMID 33711273)
